GO term: regulation of appetite
Species: Drosophila melanogaster
Database: Gene Ontology annotations
Description: Any process which modulates appetite, the desire or physical craving for food.
Identifier: GO:0032098
Parent terms: is a regulation of biological quality; part of response to nutrient levels
Aspect: biological process
Evidence codes: IMP mutant phenotype

Genes annotated directly (1):
- Gr43a (Gustatory receptor 43a): involved in, IMP PMID:23178127
